GO term: peptidyl-lysine dimethylation
Species: Gallus gallus
Database: Gene Ontology annotations
Description: The methylation of peptidyl-lysine to form peptidyl-N6,N6-dimethyl-L-lysine.
Identifier: GO:0018027
Parent terms: is a peptidyl-lysine methylation
Aspect: biological process
Evidence codes: ISS sequence or structural similarity

Genes annotated directly (1):
- SMYD2 (SET and MYND domain containing 2): involved in, ISS
